Organism: Homo sapiens
Source: Harmonizome dataset DISEASES Text-mining Gene-Disease Association Evidence Scores
Set type: disease
Association: gene-disease associations from automated text-mining of biomedical literature
Measurement: association by text-mining

Genes (33):
- SYP (synaptophysin)
- PTEN (phosphatase and tensin homolog)
- MPRIP (myosin phosphatase Rho interacting protein)
- GHRH (growth hormone releasing hormone)
- GFAP (glial fibrillary acidic protein)
- CYREN (cell cycle regulator of NHEJ)
- RBFOX3 (RNA binding fox-1 homolog 3)
- CRH (corticotropin releasing hormone)
- POMC (proopiomelanocortin)
- PTBP1 (polypyrimidine tract binding protein 1)
- GAST (gastrin)
- SYN1 (synapsin I)
- ACKR5 (atypical chemokine receptor 5)
- OLIG2 (oligodendrocyte transcription factor 2)
- HAVCR1 (hepatitis A virus cellular receptor 1)
- ENO2 (enolase 2)
- SSTR2 (somatostatin receptor 2)
- C9orf72 (C9orf72-SMCR8 complex subunit)
- SST (somatostatin)
- AGO2 (argonaute RISC catalytic component 2)
- CALB1 (calbindin 1)
- TH (tyrosine hydroxylase)
- PVALB (parvalbumin)
- SAG (S-antigen visual arrestin)
- PDYN (prodynorphin)
- CDK5 (cyclin dependent kinase 5)
- CA2 (carbonic anhydrase 2)
- HEXA (hexosaminidase subunit alpha)
- KRT8 (keratin 8)
- IDH1 (isocitrate dehydrogenase (NADP(+)) 1)
- GNRH1 (gonadotropin releasing hormone 1)
- AKT1 (AKT serine/threonine kinase 1)
- FGFR1 (fibroblast growth factor receptor 1)

Set: gangliocytoma
